# sulfurtransferase activity

Organism: Arabidopsis thaliana
Source: Gene Ontology annotations
Aspect: molecular function
Evidence codes: IBA biological aspect of ancestor; IDA direct assay; IEA electronic annotation; IMP mutant phenotype

Catalysis of the transfer of sulfur atoms from one compound (donor) to another (acceptor).

Genes annotated directly (2):
- AT4G35910 (Adenine nucleotide alpha hydrolases-like superfamily protein): enables, IMP PMID:24774365; IBA
- MST1 (mercaptopyruvate sulfurtransferase 1): enables, IDA PMID:12437129; IEA

Genes annotated directly: enables, IEA (5):
AT1G51310, AT5G08415, CNX5, LIP1, RDH2

Further genes annotated to more specific terms (9):
ABA3, AT2G17850, AT2G43760, BIO2, CNX7, CPNIFS, NFS1, STR16, STR18

Identifier: GO:0016783
Synonyms: sulphurtransferase activity
Parent terms: is a transferase activity, transferring sulphur-containing groups
Child terms with annotated genes: biotin synthase activity (1); thiosulfate-cyanide sulfurtransferase activity (6); molybdenum cofactor sulfurtransferase activity (2); 3-mercaptopyruvate sulfurtransferase activity (2); lipoate synthase activity (2); molybdopterin synthase activity (2); cysteine desulfurase activity (2); molybdopterin-synthase sulfurtransferase activity (1)
